Organism: Canis lupus familiaris
Source: Gene Ontology annotations
Aspect: biological process
Evidence codes: IBA biological aspect of ancestor; IEA electronic annotation

Genes annotated directly: involved in, IEA (8):
A0A8I3MHS7, A0A8I3N5K8, CD9, DCST1, IZUMO1, LOC476816, LOC609612, SPACA6

Genes annotated directly: involved in, IBA; IEA (4):
TMEM81, SPACA4, FREY1, IZUMO1R

Further genes annotated to more specific terms (19):
- LOC475575 (A disintegrin and metallopeptidase domain 3-like)
- LOC119875695 (cytochrome P450 11B1, mitochondrial-like)
- LOC607729 (A disintegrin and metallopeptidase domain 3-like)
- ADAM2 (ADAM metallopeptidase domain 2)
- TEX101 (testis expressed 101)
- LOC482849
- ZPBP (zona pellucida binding protein)
- ZP3 (zona pellucida glycoprotein 3)
- LOC119877581 (disintegrin and metalloproteinase domain-containing protein 1a-like)
- ZP2 (zona pellucida glycoprotein 2)
- ZPBP2 (zona pellucida binding protein 2)
- PRSS55 (serine protease 55)
- ADAM1A (ADAM metallopeptidase domain 1A)
- A0A8I3NU22
- ZP4 (zona pellucida glycoprotein 4)
- FER1L5 (fer-1 like family member 5)
- SPA17 (sperm autoantigenic protein 17)
- ADAM18 (ADAM metallopeptidase domain 18)
- FETUB (fetuin B)

GO term: sperm-egg recognition
The initial contact step made between the sperm plasma membrane and outer layer of the egg during fertilization.
Identifier: GO:0035036
Parent terms: is a cell-cell recognition; part of single fertilization
Child terms with annotated genes: binding of sperm to zona pellucida (21)
